NR2F1 (Homo sapiens): relations recorded in MSigDB transcription factor motif sets

NR2F1 has its expression controlled by AR; BPTF; CEBPG; CRX; ESR1; FOXD3; FOXJ1; FOXJ2; FOXM1; FOXO1; FOXO4; GATA6; GTF2A1; GTF2A2; HNF1A; HNF4A; HOXA4; HSF1; HSF2; KAT2B; LEF1; MAZ; MECOM; MEF2A; MSX1.
NR2F1 has its expression controlled by MYB; NF1; NFE2L1; NR1H4; NR2F2; NR3C1; PAX2; PAX4; PAX5; PITX2; POU2F1; POU6F1; PPARA; SMAD4; SRF; TFCP2; TLX2; VDR; VSX1; ZHX2.